Organism: Homo sapiens
Source: Harmonizome dataset GeneRIF Biological Term Annotations
Set type: biological term
Association: gene-biological term associations from literature-supported statements describing functions of genes
Measurement: association by literature curation

Genes (75):
- ABCC1 (ATP binding cassette subfamily C member 1 (ABCC1 blood group))
- APP (amyloid beta precursor protein)
- ATG12 (autophagy related 12)
- ATG12P1 (autophagy related 12 pseudogene 1)
- ATG3 (autophagy related 3)
- ATG5 (autophagy related 5)
- BARD1 (BRCA1 associated RING domain 1)
- BRCA1 (BRCA1 DNA repair associated)
- C3 (complement C3)
- CASP8 (caspase 8)
- CD81 (CD81 molecule)
- CDKN2A (cyclin dependent kinase inhibitor 2A)
- DAXX (death domain associated protein)
- ELK1 (ETS transcription factor ELK1)
- GABARAP (GABA type A receptor-associated protein)
- GSTP1 (glutathione S-transferase pi 1)
- HDGF (heparin binding growth factor)
- HERC5 (HECT and RLD domain containing E3 ubiquitin protein ligase 5)
- IKBKG (inhibitor of nuclear factor kappa B kinase regulatory subunit gamma)
- IRF3 (interferon regulatory factor 3)
- ISG15 (ISG15 ubiquitin like modifier)
- JUN (Jun proto-oncogene, AP-1 transcription factor subunit)
- KAT5 (lysine acetyltransferase 5)
- KRAS (KRas proto-oncogene, GTPase)
- MAP1LC3B (microtubule associated protein 1 light chain 3 beta)
- MAPT (microtubule associated protein tau)
- MBD1 (methyl-CpG binding domain protein 1)
- MDM2 (MDM2 proto-oncogene)
- MGST1 (microsomal glutathione S-transferase 1)
- MIR182 (microRNA 182)
- MOCS3 (molybdenum cofactor synthesis 3)
- MRE11 (MRE11 double strand break repair nuclease)
- MTF1 (metal regulatory transcription factor 1)
- NBN (nibrin)
- NEDD4 (NEDD4 E3 ubiquitin protein ligase)
- NEDD8 (NEDD8 ubiquitin like modifier)
- NR0B2 (nuclear receptor subfamily 0 group B member 2)
- NUB1 (negative regulator of ubiquitin like proteins 1)
- OTUB1 (OTU deubiquitinase, ubiquitin aldehyde binding 1)
- PDIA3 (protein disulfide isomerase family A member 3)
- PGR (progesterone receptor)
- PML (PML nuclear body scaffold)
- PSCA (prostate stem cell antigen)
- RANBP2 (RAN binding protein 2)
- RIPK1 (receptor interacting serine/threonine kinase 1)
- RWDD3 (RWD domain containing 3)
- SLC27A5 (solute carrier family 27 member 5)
- STAT1 (signal transducer and activator of transcription 1)
- STUB1 (STIP1 homology and U-box containing protein 1)
- SUMO1 (small ubiquitin like modifier 1)
- SUMO2 (small ubiquitin like modifier 2)
- SUMO3 (small ubiquitin like modifier 3)
- TAPBP (TAP binding protein)
- THRA (thyroid hormone receptor alpha)
- THRB (thyroid hormone receptor beta)
- TOPORS (TOP1 binding arginine/serine rich protein, E3 ubiquitin ligase)
- TP53 (tumor protein p53)
- TP63 (tumor protein p63)
- TRAF6 (TNF receptor associated factor 6)
- TRIM23 (tripartite motif containing 23)
- TRIM5 (tripartite motif containing 5)
- UBD (ubiquitin like modifier D)
- UBE2D1 (ubiquitin conjugating enzyme E2 D1)
- UBE2D2 (ubiquitin conjugating enzyme E2 D2)
- UBE2I (ubiquitin conjugating enzyme E2 I)
- UCHL1 (ubiquitin C-terminal hydrolase L1)
- UFM1 (ubiquitin fold modifier 1)
- UGT1A (UDP glucuronosyltransferase family 1 member A complex locus)
- UGT1A1 (UDP glucuronosyltransferase family 1 member A1)
- UGT2B7 (UDP glucuronosyltransferase family 2 member B7)
- URM1 (ubiquitin related modifier 1)
- USE1 (unconventional SNARE in the ER 1)
- USP25 (ubiquitin specific peptidase 25)
- WIPI2 (WD repeat domain, phosphoinositide interacting 2)
- ZNF146 (zinc finger protein 146)

Set: conjugation
The union or introduction of genetic information from compatible mating types that results in a genetically different individual. Conjugation requires direct cellular contact between the organisms. (Gene Ontology, GO_0000746)
